Gene list: decreased brain sterol level
Species: Mus musculus (genes given as human orthologs)
Database: Harmonizome dataset MPO Gene-Phenotype Associations
Description: reduced level in the brain of any of a group of predominantly unsaturated solid alcohols of the steroid group, usually with a hydroxyl group (OH) attached to the third carbon atom, and are present in the fatty tissues of plants and animals; sterols may be found either as free sterols, acylated, alkylated, sulfated, or linked to a glycoside moiety which can be itself acylated (Mammalian Phenotype Ontology, MP_0012227)
Link: http://www.informatics.jax.org/searches/Phat.cgi?id=MP:0012227
Set type: phenotype
Association: gene-phenotype associations from phenotyping studies of knockout mice
Measurement: association by various assays depending on phenotype

Genes (6):
- APOE (apolipoprotein E)
- DHCR7 (7-dehydrocholesterol reductase)
- MBP (myelin basic protein)
- NPC1 (NPC intracellular cholesterol transporter 1)
- SC5D (sterol-C5-desaturase)
- SREBF2 (sterol regulatory element binding transcription factor 2)
